Relations of Homo sapiens RANBP6 in MSigDB transcription factor motif sets, through Pathway Commons

RANBP6 has its expression controlled by NR3C1; PAX3; POU2F1.